Gene list: PMC5852553 F10
Species: Homo sapiens
Database: Enrichr library PFOCR Pathways 2023
Study: PMC5852553
Set type: genes read from a pathway figure of a published paper
Resource: https://pfocr.wikipathways.org/

Genes (14):
- APC (APC regulator of Wnt signaling pathway)
- VCL (vinculin)
- RHOA (ras homolog family member A)
- GNG12 (G protein subunit gamma 12)
- PXN (paxillin)
- CRK (CRK proto-oncogene, adaptor protein)
- DOCK1 (dedicator of cytokinesis 1)
- LCK (LCK proto-oncogene, Src family tyrosine kinase)
- GRB2 (growth factor receptor bound protein 2)
- LBP (lipopolysaccharide binding protein)
- BAIAP2 (BAR/IMD domain containing adaptor protein 2)
- GSN (gelsolin)
- EGF (epidermal growth factor)
- FLNA (filamin A)
